Phenotype: normal growth on maltose carbon source
Species: Schizosaccharomyces pombe
Database: PomBase single-locus phenotype annotations
Description: A vegetative cell population growth phenotype in which cells grow normally (i.e. indistinguishably from wild type) in a medium containing maltose as the carbon source.
Identifier: FYPO:0001175
Synonyms: normal cell population growth on maltose carbon source; normal vegetative cell population growth on maltose carbon source
Parent terms: is a normal vegetative cell population growth

Genes whose perturbation gives this phenotype (7):
- gto2 (alpha-glucosidase): gto2delta (deletion, cell growth assay) PMID:24224056
- mal1 (maltase alpha-glucosidase Mal1): mal1delta (deletion, cell growth assay) PMID:24224056
- gto1 (alpha-glucosidase): gto1delta (deletion, cell growth assay) PMID:24224056
- sut1 (plasma membrane sucrose/maltose:proton symporter Sut1): sut1delta (deletion, cell growth assay) PMID:24224056
- inv1 (external invertase, beta-fructofuranosidase Inv1): inv1delta (deletion, cell growth assay) PMID:11136464
- ras1 (GTPase Ras1): ras1delta (deletion, cell growth assay) PMID:3002633
- sty1 (mitogen-activated protein kinase Sty1): sty1delta (deletion, cell growth assay) PMID:24224056
